Gene list: 14755241-Table3a
Species: Homo sapiens
Database: Harmonizome dataset GeneSigDB Published Gene Signatures
Study: PMID:14755241
Link: http://genesigdb.org/genesigdb/signaturedetail.jsp?signatureId=14755241-Table3a
Set type: PubMedID
Association: gene-PubMedID associations by PubMedID of publication reporting gene signature
Measurement: association by data aggregation

Genes (12):
GAK EIF2AK2 CDC25B ILK AURKA CDH2 ITGA3 BDNF NRGN MAP2K3 PRKCA HSPA2
